# FOXB1 (forkhead box B1)

Organism: Homo sapiens
Source: ChEA3 tissue library, other lower GI
Content: genes co-expressed with the factor in samples of this tissue

Co-expressed genes (300):
ANKRD55, PCDH17, CLEC4E, KRT7, S100A1, IRX3, INHBB, CDA, SCCPDH, TSPAN15, C2CD4B, SLPI, GAST, CXCL14, PROSER2, DHRS3, EDN1, GPX3, RPL17P22, PLEKHN1, CYS1, TTC9, RETREG1, DDX52, TCN1,
HNF1B, CLDN10, RAD54L2, POLR3GP1, TMEM92, ADGRF1, ST20, TSPAN1, DUSP23, PNPT1, PHYHIPL, GPRC5C, MTF1, ANKRD20A1, FXYD2, PLAAT3, MT1M, NUPR1, THBD, AIMP1, MT2A, MT1H, SFN, RP11-566K19.12, GADD45A,
DEGS1, CASTOR1, LRRFIP1, DBNDD1, FAM149A, TMPRSS13, KRCC1, LIMS3, TRIM27, C4BPA, PLCB4, PAEP, JPT1, RBP4, GPAA1P2, MT1L, PALM3, PRRG3, C15orf62, GGTLC3, SLC30A2, ORMDL2, GRB7, ZCCHC2, MAGIX,
CLCF1, TUBA4A, SELENOS, C12orf75, C6orf141, DHRS13, HOXB6, IER3, KLK11, EXPH5, CFHR1, COMP, RAB11A, ICOSLG, PHAF1, TMPRSS4, NNMT, MTCO3P11, SH2D3A, SRD5A3, FRG2, NOSTRIN, CCL23, UCP2, RGS20,
CIBAR1P2, RSKR, CD200, CLDN4, CYB5B, MT1G, TTC39A, PHACTR1, GPX1, PANX2, PRR36, ANKRD18B, LARP1B, MAP7, TBCCD1, HABP2, IL6R, GLT1D1, GABPB2, WNT7B, APOL1, SLC16A3, GPAA1P1, LIMS4, SH2D4A,
FXYD3, EFNA1, RP4-701O16.5, AOX3P, FOXA2, B4GALNT3, PAX8, ADAMTS6, BACE2, KIF12, TARM1, CMTM7, SLC6A12, PSORS1C1, UPF3AP3, C19orf33, SLCO4A1, ABCA3, PLAAT4, CTC-479C5.12, JPT2, RP11-1223D19.1, GJB1, DEFB1, AC026150.6,
DEPP1, RP11-388M20.7, ATG9B, G0S2, MANSC1, PPP1R3G, RPSAP51, CAPN8, FILIP1, ZNF234, C11orf52, ECSCR, TMEM156, ATOH8, CLDN3, BNIPL, MEMO1, CASZ1, SERINC2, CARHSP1, PEDS1, FOXP1, TRNP1, RP11-567M21.3, KLHL3,
C5orf46, SDC4, ABCC3, SNX29, DHTKD1, COX20, SLTM, TSLIG3C, IRX5, HOXB5, CLLU1, RP1-99E18.2, PRRG4, RP11-747H7.1, MT1E, SEC62, PTPRR, MFSD12, RP11-44M6.3, DCPS, ZMYND8, RGS6, CDK2AP2, CABP4, MRPS2,
TMEM150C, ACKR1, GGT2P, NACAP8, ZNF383, RP11-820K3.3, LRRC8E, MINDY2, DNAAF6, SLC4A11, SLC26A8, PRXL2C, NETO2, HEBP2, MKRN9P, SPCS2, TMC4, ANKRD20A2P, ZNF688, DHDDS, PRPF38B, DAND5, ARHGEF35, SHTN1, GGT3P,
AGPAT5, ISG20, MIGA1, FFAR1, SYAP1, AC073065.3, TMEM169, SLC25A35, CA12, SMARCC1, LA16C-431H6.6, ZNF302, DCDC2, ALDH8A1, SEC11C, CICP27, KCNJ15, NOS3, ICA1, STAU2, SLAMF6, MUSTN1, DLGAP1, PSTK, DIPK1B,
RPS6KA2, DNER, CFAP97D1, ARG2, RHPN2, DCTPP1, CHST6, WHAMM, ARHGEF38, SPSB2, HAP1, MOBP, HM13, RP5-1187M17.10, MTDH, ZNF844, FHDC1, EIF3J, ZNF486, ZNRF3, CLIP1, MT1F, GGTLC5P, CTD-2179L22.1, PCBD2,
PDIA5, AC019109.1, FICD, PRR22, DOCK8-AS1, MAL, TRBV28, TMEM134, GBP1P1, NMT1, ZNF321P, FBXW7, FAM177A1, C1GALT1P2, LEFTY1, TRPM8, KCNK1, PDZK1IP1, AL049794.1, DPP9, PPP1R13L, AC025335.1, KCNJ14, AC002056.3, IWS1
